# negative regulation of developmental growth (GO:0048640)

Organism: Danio rerio
Source: FishEnrichr library GO Biological Process 2018
Set type: genes annotated to a Gene Ontology biological process

Genes (9):
slit2 igfbp2b slit3 igfbp2a musk tncb epha4l epha4b epha4a
